Transcription factor: CXXC4 (CXXC finger protein 4)
Species: Homo sapiens
Database: ChEA3 tissue library, colon
Content: genes co-expressed with the factor in samples of this tissue

Co-expressed genes (300):
ANKRD20A5P, GRIN2A, HMGB3P2, RP4-775D17.1, HYDIN, ATP5F1AP10, ERICH3, RPL7P34, RP1-91J24.1, DCAF4L2, IFNW1, SLITRK5, ZNF585A, FAR2P1, RPS4XP5, RP11-574M7.1, ANKRD20A8P, ANKRD20A3P, CACNB4, DEFB108B, DYNAP, RP11-678L1.1, KLF17, OR5AK3P, NTRK3,
TPTEP1, TRIM49B, ANKUB1, MAGI2, ANKRD20A19P, KCNV1, TNR, TMPRSS12, OR8B7P, LLNLF-187D8.1, ZSWIM5P3, CCDC169, ANKRD30A, NOPCHAP1, AP002962.1, TRAPPC3L, RP11-163O19.16, CLCN3P1, ZC3H11D, GLIPR1L2, RP11-454P7.3, PRTG, FGF13, SLC24A2, TMEM213,
CCDC144BP, RP11-386B13.1, OR10K2, FBXO15, SPTLC3, GTF2IP7, POTEC, DRAXIN, CGA, NELL1, SYCP1, ERC2, GBP6, KRT16P4, RP11-507M3.1, CNIH3, AC097533.1, ERVW-1, SULT1C5P, ZNF780A, GRM1, MYO16, HTRA4, ZNF285, ADCY2,
ATP8A2P3, LINC00680, TEX35, RP11-119H12.3, SV2C, GRIA1, ACTG1P9, NXNL2, CYP17A1, CSMD3, SOX11, FAM47E, AC004076.7, TRIM64B, CFAP69, IFIT6P, CYP46A1, UNC5D, RP11-58E21.1, TPRG1, BAGE2, PPP5D1P, RPL17P45, RP11-368N21.1, ZNF365,
SEC14L3, RP11-484L7.2, MTCO1P43, TPH2, EFCAB6, RP11-429P3.2, AC002429.5, CEACAMP10, TSHB, ZP2, MDGA2, GPR137C, OPRM1, RP11-407P18.1, FYB2, RP11-812D23.1, RGR, MGAT4EP, ADAM3A, ACCSL, APELA, NPM1P11, AC073387.2, SLC7A14, TP63,
TCTN1, DNAH8, MTND5P30, EPPIN, SLC16A10, SLC25A51P3, RP5-1063M23.3, SCRG1, PTCHD3, CEP41, PLSCR5, B3GAT1, EIF3EP2, RPL22P22, CTC-429C10.7, LDHAL6CP, ZNF480, AKR1B15, ANKRD18B, FREM3, RP11-9J18.1, KRTAP5-7, RGSL1, SPTA1, PPP3R2,
SCART1, HTR2A, LASP1NB, RP5-1000K24.2, SPATA6L, PRDM7, GRM5, PRORY, TMPRSS11B, PPIAL4G, AC009474.1, DEFB107A, TMEM225, IQCF3, PGBD4P2, LHX9, EFHC1, SUCLG2P4, CRISP1, C18orf63, SPATA31D4, LINC02898, MTCYBP20, ADAMTS16, AC005281.1,
PARP15, MTND6P9, RP11-402K9.1, CTB-31N19.4, SERTAD4BP, APOL4, RP11-382N13.1, ADAM32, RP11-33E15.1, TTC34, RP1-274L7.4, AC063976.7, CFAP251, SFT2D3, TOGARAM2, MYO1H, RP11-78E6.1, CTC-441N14.4, GOLGA2P11, CYB5AP4, ERBB4, CRB1, B3GALNT1P1, TPTE, TOPAZ1,
RP11-68D16.1, RNF19BPY, SSTR2, C2orf92, RP11-521P1.1, ACSM2A, MGAT4C, AC008072.1, HSP90AB7P, L2HGDH, CD200R1L, ZNF774, CCDC144A, RP11-139G7.1, CTCFL, CLEC2A, SRARP, CNTNAP3P5, ABCC9, TMC3, FER1L5, HTN1, GALR1, ZYG11A, TLR12P,
CNBD1, MYO15A, PLA2G2C, RP11-460B17.1, RP11-429G17.2, SLC22A25, ABCA9, CPN2, ZNF37A, POTEG, ZYG11AP1, KRT18P59, CC2D2B, PCDHA4, MEIG1, SRD5A1, TECRL, PCDH15, ZNF471, SSR1P2, CTD-2045M21.1, RP13-362E11.3, DELEC1, DUX4L37, FRG2LP,
TPTE2P2, PLEKHA1, GUCA1C, ZNHIT3, ZNF571, ZNF333, RP11-454F8.2, RP11-769N22.2, RP11-106D4.3, RD3L, METTL6, TTC6, RP11-571E6.4, OR8B5P, PGBD2, CFAP206, RP11-526D8.7, PRDM5, ZNF891, OR5J1P, FRRS1L, NR1H5P, FAM186A, ESRRG, DEFB107B,
PDE11A, ZIK1P1, MTCO2P6, CTD-3105H18.18, TRPM3, CTD-2311M21.2, CTD-2554C21.2, LINC02914, CFAP92, PRAMEF6, SLC1A2, CCND3P2, PHACTR3, DEFB127, FGF12, ASPA, NENFP2, CRPPA, OR8B6P, IZUMO1, RP11-726G23.12, RAX2, ATF4P1, ATF4P2, SLC1A6
